Organism: Macaca mulatta
Source: Gene Ontology annotations
Aspect: biological process
Evidence codes: IBA biological aspect of ancestor

Genes annotated directly (1):
- A0A1D5RF97: involved in, IBA

GO term: response to 11-deoxycorticosterone
Any process that results in a change in state or activity of a cell or an organism (in terms of movement, secretion, enzyme production, gene expression, etc.) as a result of a 11-deoxycorticosterone stimulus.
Identifier: GO:1903496
Parent terms: is a response to mineralocorticoid; is a response to alcohol; is a response to ketone
